Organism: Rattus norvegicus
Source: miEAA, GO Annotations indirect mature

microRNAs (1):
- rno-let-7d-5p

microRNA set: tetrahydrobiopterin binding (GO:0034617)
